# embryonic cleavage (GO:0040016)

Organism: Homo sapiens
Source: miEAA, GO Annotations indirect mature

microRNAs (64):
- hsa-miR-424-5p
- hsa-miR-339-5p
- hsa-miR-520e-3p
- hsa-miR-302e
- hsa-miR-6807-5p
- hsa-miR-1225-3p
- hsa-miR-4650-3p
- hsa-miR-591
- hsa-miR-218-5p
- hsa-miR-302c-3p
- hsa-miR-4705
- hsa-miR-130b-3p
- hsa-miR-130a-3p
- hsa-miR-454-3p
- hsa-miR-6734-3p
- hsa-miR-6838-5p
- hsa-miR-1233-3p
- hsa-miR-4477a
- hsa-miR-302a-3p
- hsa-miR-372-3p
- hsa-miR-519b-3p
- hsa-miR-511-3p
- hsa-let-7b-5p
- hsa-miR-4524a-5p
- hsa-miR-3120-3p
- hsa-miR-4635
- hsa-miR-4524b-5p
- hsa-miR-18a-3p
- hsa-miR-503-5p
- hsa-miR-3666
- hsa-miR-192-5p
- hsa-miR-302d-3p
- hsa-miR-203a-3p
- hsa-miR-520b-3p
- hsa-miR-3177-5p
- hsa-miR-302b-3p
- hsa-miR-379-5p
- hsa-miR-373-3p
- hsa-miR-520a-3p
- hsa-miR-195-5p
- hsa-miR-520d-3p
- hsa-miR-4668-3p
- hsa-miR-4764-5p
- hsa-miR-4295
- hsa-miR-3613-5p
- hsa-miR-519c-3p
- hsa-miR-520c-3p
- hsa-miR-1265
- hsa-miR-15b-5p
- hsa-miR-99a-5p
- hsa-miR-10a-5p
- hsa-miR-15a-5p
- hsa-miR-4536-5p
- hsa-miR-301a-3p
- hsa-miR-301b-3p
- hsa-miR-3529-5p
- hsa-miR-16-5p
- hsa-miR-1266-3p
- hsa-miR-497-5p
- hsa-miR-4451
- hsa-miR-519a-3p
- hsa-miR-646
- hsa-miR-5197-3p
- hsa-miR-670-5p
